# NPM1 (nucleophosmin 1)

Organism: Homo sapiens
Source: GTRD 20.06
Method: at least one ChIP-seq meta-cluster of the factor in the promoter, -1000 to +100 bp from the transcription start site

Bound genes (390):
CACYBP NDUFB7 SEPTIN7-DT SCYL3 H3-3B ACTB ZNF787 RPS19 ZSCAN12 CIAO3 ZNF23 EFCAB7 PRPSAP1 TRIM46 GTF3C5 MPV17L ENSG00000259164 EMD PSCA MIR6853 MAP3K7 ZNF35 NCBP3 ZKSCAN5 CASP9
BNIP3L TGOLN2 KDM3B DNAJB4 YTHDF2 ARHGAP45 ERLIN2 PPP1R12A ZCCHC4 COPS8 CNOT8 R3HCC1 TBPL1 CYP1A1 MRPL57 ZNF250 ERGIC2 MYLIP NMNAT1 TBC1D12 PUF60 MTCO3P12 ENSG00000229947 SCARNA2 AC242426.3
CORO7 ENSG00000281311 RPL10 UPF3A RPS20 AXIN1 PPP4R3B PCNP ARL14EP POLDIP2 PHIP ENSG00000273015 VMA12 GGA1 KCTD5 HOXB5 GOLGA7 WDR5B TNPO2 MACO1 ENSG00000228293 RPL37A-DT ENSG00000280331 POLR1H IST1
SATB2 HSPA4 EMC8 TEX261 DNAJB11 STUB1 DIDO1 FNTA TNIP2 MRGBP HOXB6 RPL10A EPC1 CNST NLE1 FCHSD2 LZIC CTDSP2 THOC1 GLI4 TUFM MSL2 ERCC6L2 RRN3 NUP214
DHX30 KLHL21 RPL12 SEPTIN7 DDX5 FEM1C KLRG1 RNF167 ENSG00000228274 UBE2J2 AL356488.2 NFATC3 ZFTRAF1 ZZZ3 ENSG00000124593 SMG7-AS1 GFUS ENSG00000262879 IRF2BP1 ERCC1 DNAJC16 EIF5A SLC33A2 EEF1AKMT2 NIP7
SNORA50C ENSG00000258881 COPS5 ZNF251 TOMM22 COX4I1 PFDN5 HENMT1 RPS11 BRIX1 HUWE1 ENSG00000261130 ACTG1 TCF3 AC015802.4 RO60 SMC4 FIS1 COPS8-DT SLC35D1 ADGRE5 AC145285.3 ZNF629 ZNF48 SDAD1P1
TMEM209 MAPK14 POLQ IDH3B RRP1B TBCCD1 KDM1A MED22 SSRP1 AC133550.3 TRIM52 POLR3C GRK4 PCM1 ENSG00000280233 NIFK-AS1 CIPC COG8 NOM1 ZSCAN25 CREB3 AURKAIP1 SNHG16 LINC02980 AC242426.2
CENPT VAV1 POLR1HASP P2RX4 YLPM1 MKKS SNORA16A RPL27A VSIG10 ARK2N NEK4 HOXA9 HNRNPUL1 ENSG00000252211 HDAC6 RPS8 MIR4638 SNHG25 LOC730668 PPIA GOT2 YBX1 RAD1 SLC25A11 INTS4
COPA ENSG00000279691 SH2B1 GIPC2 ITGB3BP USP22 CSPP1 SNHG8 TMEM18 SP3 WDR1 ENSG00000263884 SNORD104 CDK12 MYCBP2 RCOR1 CLASP1 TLN1 UCHL5 SNHG12 NUP155 ZNF367 RRP8 ARHGEF1 COA1
SNORD54 TAS1R1 USB1 ZNF410 LINC01347 SATB1 RPL7A ENSG00000260735 FRS3 ANKRD46 SKA3 SPHK2 CYB5D1 TOR1AIP1 IFT80 SF3A3 TRAF6 ZNF202 SRRM3 KMT5A NOP14 ATXN2L TFB2M VRTN WDR5B-DT
CAMSAP2 RINT1 EIF5 ATXN1L RPL37A NARS1 AL118558.3 SLC38A1 NOL9 AGAP3 FUBP1 ENSG00000247324 S100A6 KIFC2 DNAJA3 TMTC4 SLC30A6-DT IREB2 ENSG00000269054 SNORD46 TIPIN PPP4R3B-DT ENSG00000253603 AKAP11 JRK
SNRPE PRPF8 MARCHF10 RPL18 FAM86B3P PSMD6 SNORA24 HIF1AN NAA38 ATP9B AC130343.2 NCSTN TIMM10 ENSG00000258924 MIR3619 ENSG00000248275 ENSG00000277553 RBPJ MEF2A MDC1 EIF3G RBM25 ZNF319 AC012676.3 PRKAB2
HGSNAT ORC5 ADNP ILK MYO15B RAG1 M6PR ADPRS SEPTIN2 ENSG00000255234 SNHG11 RPS7 CNP UBXN6 MTIF2 POLR3D ENSG00000279901 DENR GTPBP3 AC073314.1 ZNF398 CDC25B ENSG00000258539 MOSPD3 EPC1-AS1
GATC SSNA1 LINC02642 PPIL4 PPP4R1 EEF2 XTBD1 CCDC90B BYSL PCBP2 ENSG00000243766 YOD1 CEP95 RAI1 MELTF-AS1 RNA5SP155 DUSP12 KRTCAP2 MED20 SNORD55 RNF115 SLC30A6 COASY DNAJC7 ENSG00000263627
RPS3A ERCC6L2-AS1 MIR320A DPY19L4 WDR43 COX7A2 CLEC11A AL353708.3 HDLBP CHPF2 ZNF445 JADE2 SNORA44 TRIAP1 ENSG00000272617 TRIM41 ZNF79 TUBGCP5 SEPTIN1 AP5Z1 RBM39 IFRD1 CENPB ATN1 WDR70
SMG7 HNRNPH3 GNAI1 SEM1 LRSAM1 ANAPC2 SUMO1 ABCD4 CUEDC2 HSF2BP ZFP62 SNHG17 MCRIP1 MRPS33 BANP
